Organism: Homo sapiens
Source: miEAA, miRTarBase mature

microRNAs (8):
hsa-miR-9-3p, hsa-miR-6835-3p, hsa-miR-186-5p, hsa-miR-3133, hsa-miR-128-3p, hsa-miR-5197-3p, hsa-miR-193b-3p, hsa-miR-4422

microRNA set: GCC2
